Organism: Danio rerio
Source: Alliance of Genome Resources disease annotations
Evidence codes: IEA electronic annotation

Associated genes (2):
- bgnb (biglycan b): implicated via orthology, IEA based on BGN (Hsa)
- bgna (biglycan a): implicated via orthology, IEA based on BGN (Hsa)

Disease: Meester-Loeys syndrome
A syndrome characterized by early-onset aortic aneurysm and dissection in hemizygous males and variable presentation from unaffected to fatal aortic dissection in heterozygous females, as well as facial dysmorphism, connective tissue anomalies, and features of Loeys-Dietz syndrome that has material basis in mutation in BGN on chromosome Xq28.
Identifier: DOID:0111861
Synonyms: MRLS
Parent terms: is a X-linked monogenic disease; is a syndrome
